Infantile apnea
Homo sapiens, Enrichr library Rare Diseases GeneRIF ARCHS4 Predictions

Set type: genes associated with a disease
Resource: https://www.ncbi.nlm.nih.gov/gene/about-generif

Genes (200):
ABCA2, ACAP3, ADAM11, ADCY1, ADGRB2, ADGRL1, ADORA1, AGAP2, AK5, ANKRD24, APBA2, APBB1, APLP1, ARHGEF25, ARHGEF4, ARNT2, ASPNAT, ATP1A3, ATP1B2, ATP2B2, ATP2B3, B3GAT1, B4GALNT4, B4GAT1, BRSK1,
BRSK2, BSN, CA11, CABP1, CACNG7, CADM3, CADM4, CALM3, CAMK2A, CAMK2B, CAMKK2, CASKIN1, CCK, CDK5R2, CELF3, CEND1, CERS1, CHD5, CHN1, CHRM1, CLIP3, CLSTN3, CNTNAP1, CPLX1, CPLX2,
CPNE6, CRTC1, DDN, DIRAS1, DIRAS2, DLG4, DLGAP1, DLGAP3, DNAJC6, DNM1, DOCK3, ENO2, EPB41L1, FAIM2, FAM131B, FAM163B, FBXL16, FBXO41, GABBR1, GABRD, GALNT17, GAS7, GDI1, GNAO1, GPRC5B,
GRIN1, HAPLN4, HCN2, HPCA, HPCAL4, IDS, IGSF8, IQSEC3, JPH3, JPH4, KCNA2, KCNC1, KCNH3, KCNJ4, KCNJ9, KCNS1, KCNT1, KIAA0513, KIF1A, KIF3C, KLC2, KNDC1, LGI3, LMTK3, LRRC4B,
LYNX1, MAP1A, MAP3K10, MAPK8IP1, MAPK8IP2, MAPRE3, MAPT, MBP, MGAT5B, MTSS2, MTURN, NAPB, NCDN, NCS1, NDRG2, NDRG4, NGEF, NPTX1, NPTXR, NRGN, NRXN2, NYAP1, OLFM1, PACSIN1, PALM,
PAQR6, PCDHGC5, PDXP, PDZD4, PHF24, PHYHIP, PIANP, PKD1, PLEKHB1, PNMA8B, PPFIA3, PPFIA4, PPP2R2C, PRKAR1B, PRKCZ, PRRT1, PRRT2, PSD, PTPN5, RAB3A, RAB6B, RAP1GAP, RAPGEF4, RASGRF1, RIMS3,
RP5-1187M17.10, RPH3A, RTN3, RUNDC3A, SCAMP5, SCN2B, SEPTIN3, SEPTIN4, SEPTIN5, SLC12A5, SLC17A7, SLC1A2, SLC22A17, SLC25A22, SLC25A23, SLC6A1, SLC6A17, SLC6A7, SLC8A2, SNAP25, SNAP91, SNCB, SNPH, SPTBN4, SRCIN1,
STMN3, STX1A, STX1B, STXBP1, SULT4A1, SV2A, SV2B, SYN1, SYN2, SYNGR1, SYP, SYT1, SYT11, THRA, TMEM151A, TMEM151B, TMEM59L, TPPP, TUBB4A, UNC13A, UNC5A, VAMP2, VSNL1, YWHAG, YWHAH
